Organism: Homo sapiens
Source: Enrichr library DisGeNET
Set type: genes associated with a disease
Resource: https://www.disgenet.org

Genes (159):
ACACA, ACE, ACTA1, AFP, AGT, AGTR1, AIRE, AKT1, AMH, AMHR2, APOA1, AR, BEST1, BGN, BMP15, BRCA1, BRD2, CAT, CD38, CDK4, COX8A, CRP, CSF2, CSF2RA, CTNNBL1,
CYP17A1, CYP19A1, DAZ1, DHH, DLX5, DLX6, DMD, DMRT1, DMRT2, DNAH6, DROSHA, EFHC2, EIF4E, EIF4ENIF1, ESR1, F2R, FGF9, FMR1, FOXL2, FOXP3, FSHR, GART, GCH1, GDF9, GH1,
GHR, GPR3, GRB10, H2AX, HLA-A, HLA-C, HLA-DRB1, HT, HTC2, ID2, IGF1, IGF2, IGFBP3, IL3, IL3RA, INHA, INPPL1, INS, IQCB1, KDM6A, KHDRBS1, KIT, KRAS, LBR, LBX1,
LGALS13, LHX9, LIN28A, LPA, MAOB, MAP3K1, MBD2, MIR135B, MIR139, MIR146A, MIR27A, MIR423, MIR608, MMP2, MMP9, MSH4, MSH5, MT-CO1, MYO9B, MYOD1, NANOS3, NLRP5, NOBOX, NOS2, NOS3,
NR0B1, NR1I2, NR3C1, NR5A1, NUDT11, PAICS, PAPPA, PCDH11X, PGRMC1, POMC, POU5F1, PTH, PTPN1, PWAR1, RAD21, RAN, RBM45, REN, RPS2, RPS4X, RPS4Y1, RXYLT1, SCN5A, SERPINE1, SF1,
SHBG, SHOX, SLC52A2, SLC6A8, SOCS2, SOD1, SOD2, SOHLH1, SOS1, SOS2, SOX9, SRD5A2, SRY, SSRP1, STAG3, STATH, SYCE1, TG, TGIF2LX, TNF, TNFRSF11B, TP53, TPO, TSHB, TSHR,
UBL4A, USP9X, VSPA, VWF, WT1, XPO5, ZFPM2, ZFX, ZFY

Gene set: Turner Syndrome
